increased spleen germinal center number
Mus musculus (genes given as human orthologs), Harmonizome dataset MPO Gene-Phenotype Associations

greater number of spleen secondary B follicles where rapid B-cell proliferation, somatic hypermutation, and selection for antigen binding occurs (Mammalian Phenotype Ontology, MP_0008481)

Link: http://www.informatics.jax.org/searches/Phat.cgi?id=MP:0008481
Set type: phenotype
Association: gene-phenotype associations from phenotyping studies of knockout mice
Measurement: association by various assays depending on phenotype

Genes (20):
- BANK1 (B cell scaffold protein with ankyrin repeats 1)
- BECN1 (beclin 1)
- BHLHE40 (basic helix-loop-helix family member e40)
- C4A (complement C4A (Chido/Rodgers blood group))
- C5AR1 (complement C5a receptor 1)
- ESR1 (estrogen receptor 1)
- FCAMR (Fc alpha and mu receptor)
- GABPB2 (GA binding protein transcription factor subunit beta 2)
- IGHM (immunoglobulin heavy constant mu)
- IKZF3 (IKAROS family zinc finger 3)
- LAT (linker for activation of T cells)
- MAD2L1 (mitotic arrest deficient 2 like 1)
- PGAP3 (post-GPI attachment to proteins phospholipase 3)
- POLB (DNA polymerase beta)
- PRKCD (protein kinase C delta)
- PTPN22 (protein tyrosine phosphatase non-receptor type 22)
- RGS13 (regulator of G protein signaling 13)
- TCIRG1 (T cell immune regulator 1, ATPase H+ transporting V0 subunit a3)
- TNFSF13 (TNF superfamily member 13)
- TYROBP (transmembrane immune signaling adaptor TYROBP)
